Organism: Candida parapsilosis CDC317
Source: Gene Ontology annotations
Aspect: biological process
Evidence codes: IEA electronic annotation

Genes annotated directly (1):
- PRE1 (proteasome core particle subunit beta 4): acts upstream of or within, IEA

Further genes annotated to more specific terms (13):
CDH1, CPAR2_205130, CPAR2_400830, CPAR2_601390, CPAR2_603430, CPAR2_701190, CPAR2_802090, CPAR2_806460, MNS1, RAD6, UBC4, UBP6, YUH2

GO term: proteasomal protein catabolic process
The chemical reactions and pathways resulting in the breakdown of a protein or peptide by hydrolysis of its peptide bonds that is mediated by the proteasome.
Identifier: GO:0010498
Synonyms: proteasome-mediated protein catabolic process; proteasome-mediated protein catabolism
Parent terms: is a protein catabolic process
Child terms with annotated genes: ERAD pathway (1); proteasome-mediated ubiquitin-dependent protein catabolic process (12)
